# ECD

Organism: Homo sapiens
Source: miEAA, miRTarBase mature

microRNAs (2):
hsa-miR-34a-5p, hsa-miR-361-5p
